Organism: Sus scrofa
Source: Gene Ontology annotations
Aspect: biological process
Evidence codes: IEA electronic annotation

Genes annotated directly (3):
- SIK1 (salt inducible kinase 1): involved in, IEA
- STK11 (serine/threonine kinase 11): involved in, IEA
- TSC2 (TSC complex subunit 2): involved in, IEA

GO term: anoikis
Apoptosis triggered by inadequate or inappropriate adherence to substrate e.g. after disruption of the interactions between normal epithelial cells and the extracellular matrix.
Identifier: GO:0043276
Synonyms: detachment induced cell death; suspension induced apoptosis
Parent terms: is a apoptotic process
